Organism: Homo sapiens
Source: ChEA3 tissue library, upper GI
Content: genes co-expressed with the factor in samples of this tissue

Co-expressed genes (300):
UNC119B, FIGNL2, CCDC85C, SLC25A1P5, NEURL4, KCNJ4, WDR81, E2F4, RP11-10G12.2, PHB1P9, CSPG4P10, HCG4P7, ZNF410, ZNF316, GLUD1P6, RHOBTB2, KIAA1614, MYLK2, BAHD1, ZBTB45P2, H2BP2, AL589743.1, SELENON, MAFA, MAZ,
ALG1L9P, SH3BP1, POLDIP2, RP11-496I2.5, FKBP4, HCAR3, PRDX1P1, CSAG3, RP4-669L17.8, CKS1BP3, GTF2IP14, SLC45A4, GALNT2, CTC-471F3.5, IFNLR1, RP11-752G15.4, MRPL46, NDUFV2P1, RP11-111F5.5, ZBED1, ACTG1P3, MTHFD1P1, RP11-505K9.4, HNRNPA1P35, AC068279.3,
IFNWP19, RP11-274B21.2, COCH, CSAG1, NT5DC1, RP11-27I1.4, RAB1B, EIF2S3, NBEAP3, KRT8P46, TUBA1C, AC093724.2, NACC1, CPSF1P1, GAPDHS, LA16C-60H5.7, CARD11, ASS1P1, PA2G4P4, RIOX1, RBAK-RBAKDN, PLGLB2, CERS2, CYP27B1, FAM91A3P,
ANOS2P, ZNF550, RP11-79P5.3, RP11-83J16.3, ULBP2, CICP16, LY6K, CTB-75G16.1, ACTG1P10, F11, NOP14, RP11-435F17.3, RP11-740N7.4, PCBP2, TMEM71, TAOK1, ZBTB45P1, PPP1R9B, SUV39H1, IQANK1, C1QTNF3-AMACR, HNRNPA1P7, CDRT15P1, YAP1, UGT1A6,
VAC14, ADORA1, DUXAP8, NLRP3P1, LRRC37A15P, PVALEF, SPDYE2B, EIF2AK3, ULK4P2, CASTOR2, RP11-723O4.3, TUBA3D, FBXL19, ANKRD18EP, ZNF337, ZBTB32, TP53TG3D, KRT18P7, IGHE, BCR, CTC-429P9.4, WASHC2FP, TRIM17, SPTLC1P1, OS9,
CYP4F23P, AC243587.1, HMGN2P5, CSPG4P5, RNF2P1, MRPL35P3, SLCO4A1, RP11-346M5.1, CYP19A1, BEND3P3, SKINT1L, IL9RP3, DUXAP9, TUBB8B, FAM91A1, RP11-343C2.9, OPLAH, RP11-73B2.6, AC012501.3, KIAA0040, RP11-262H14.11, RP11-50E11.2, CTD-2313N18.7, LMNTD2, RP11-495P10.10,
MRPS2, NBPF7P, MYADML2, BMS1P3, DNASE1L2, H2BP1, TBC1D14, RP11-10K17.3, CD101, AC093616.4, CTD-2583A14.9, RP11-274B21.3, LRRC37A6P, HPD, CDRT15, RP11-55J15.2, EIF4BP2, AC010547.9, RP11-111K18.1, SORD2P, RP5-1065J22.4, RP11-64D22.5, OR2C3, AC027682.1, CTD-2575K13.6,
RP11-274B21.13, RP11-192N10.2, UBE2L4, SPDYE18, VWFP1, ZBTB45, RP11-618P13.1, PDXDC2P, XXBAC-BPG181B23.6, TBC1D2B, TBC1D3B, CTD-2331H12.5, CATSPERZ, TUBA4A, KCNK4, LDHAL6B, RP11-211N8.3, TMPRSS6, MAL2, ST3GAL1P1, CSPG4P13, TSSK1B, FGL1, TUBA3E, LBX1,
NT5C1B, ACTG1P1, MYLK4, TSSK2, RPL23AP1, ZNF705EP, RP11-404P21.9, SAA2-SAA4, TTN, RBBP4P2, RP11-392E22.5, HNRNPUP1, SAA1, GS1-259H13.13, AL450992.6, AC005795.1, KRT18P60, XXBAC-BPG32J3.20, CTD-2547E10.6, ELF4, FURIN, BMS1P7, RP11-690I21.3, LBP, AC010642.2,
NUP210P3, PCBP2P1, CACNA1S, MED28P7, ADAM21, PRSS51, RP11-77K12.5, SKOR1, AGAP13P, RP11-403P17.5, CH17-478G19.2, IFITM4P, KCTD11, RP11-69H7.2, OR5E1P, RP11-119D9.4, FDPSP7, SAA4, CEL, RP11-885B4.2, GS1-21A4.2, AC092573.2, AP002884.2, RPTOR, RP11-23J9.7,
RP11-104G3.2, FAM25BP, RP3-465N24.5, RPL29P23, AC007272.3, TRGV2, GPR79P, ACOT6, RP11-403I13.9, WHR1B, OR6E1P, RP11-84A14.6, RP11-141C7.5, SIGLEC22P, RP11-100G15.12, HMGN2P36, PPP1R2P1, CLDN34, RP3-511B24.5, CH17-60O17.7, HSD3BP5, DPYS, ZP3RP, RP11-848G14.2, RP11-369J21.13,
CTD-2285G11.1, OR5BK1P, C5orf67, RP11-303G3.6, AQP2, FAM90A12, CTC-250P20.2, BP-2171C21.2, PDZK1P1, IGKJ2, KRT8P47, TPBGL, CYP4A26P, RP11-1036E20.7, AC018804.6, RP11-403F21.4, AC004381.8, RP11-23J9.6, AC096579.13, AP005242.1, MT1DP, RP11-15B24.3, KRTAP5-2, MYBPC1, TRBV27

Transcription factor: ZNF629 (zinc finger protein 629)
